Organism: Mus musculus
Source: miEAA, miRPathDB GO Biological process mature

microRNAs (1):
- mmu-miR-3964

microRNA set: regulation of synaptic vesicle cycle
